GO0035999 tetrahydrofolate interconversion
Homo sapiens, miEAA, miRWalk GO mature

microRNAs (20):
hsa-miR-484, hsa-miR-193b-3p, hsa-miR-17-3p, hsa-miR-744-5p, hsa-miR-96-5p, hsa-miR-423-3p, hsa-miR-324-5p, hsa-miR-103a-3p, hsa-miR-615-3p, hsa-miR-125b-5p, hsa-miR-92a-3p, hsa-miR-106b-5p, hsa-miR-124-3p, hsa-miR-335-5p, hsa-miR-877-5p, hsa-miR-940, hsa-miR-186-5p, hsa-let-7a-5p, hsa-miR-16-5p, hsa-miR-887-3p
